# IFFO1

Organism: Homo sapiens
Source: miEAA, NPInter mature

microRNAs (4):
- hsa-miR-3130-3p
- hsa-miR-508-3p
- hsa-miR-664a-3p
- hsa-miR-766-3p
